Organism: Homo sapiens
Source: Probes & Drugs

Targets (5):
- AMPC: biochemical pActivity 4.35
- HTT (huntingtin): biochemical pActivity 4.45
- LEF: biochemical pActivity 4.9
- MAPK1 (mitogen-activated protein kinase 1): biochemical pActivity 4.6
- MAPT (microtubule associated protein tau): biochemical pActivity 4.55

Compound: PD233264
